MPT_INCREASED_MUSCLE_TUMOR_INCIDENCE
Mus musculus, MSigDB 2026.2.Mm, tumour phenotype ontology

greater than the expected number of tumors originating in muscle tissue in a given population in a given time period

Exact source: MP:0010290

Members (9):
Plk3, Htatip2, Ptch1, Tsc1, Trp53bp2, Psmb9, Trp53, Rint1, Mad1l1
